Disease: CREST syndrome
Species: Xenopus tropicalis
Database: Alliance of Genome Resources disease annotations
Description: A syndrome characterized by calcinosis, Raynaud's phenomeno, esophageal dysmotility, sclerodactyly and telangiectasia.
Identifier: DOID:0060218
Synonyms: Calcinosis, Raynaud's phenomenon, Esophageal dismobility, Sclerodactyly, Telangiectasia Syndrome; Calcinosis Raynaud Phenomenon Sclerodactyly Telangiectasia; CREST syndromes; CRST Syndrome; CRST syndromes
Parent terms: is a Raynaud disease; is a telangiectasis; is a limited scleroderma; is a calcinosis; is a syndrome; is a dyskinesia of esophagus
Evidence codes: IEA electronic annotation

Associated genes (2):
- cenpc (centromere protein C): implicated via orthology, IEA based on CENPC (Hsa)
- fbn1 (fibrillin 1): implicated via orthology, IEA based on FBN1 (Hsa)
